histone methyltransferase activity (H3-K79 specific) (GO:0031151)
Caenorhabditis elegans, WormEnrichr library GO Molecular Function GeneRIF Predicted zscore

Set type: genes predicted for the term from their co-expression with genes already linked to it

Genes (200):
ceh-83, tim-1, sur-6, hrpa-1, C36B1.14, isw-1, tam-1, lsd-1, cdl-1, ung-1, xpo-1, mei-1, ani-1, lin-35, mdf-2, jmjd-2, swsn-7, dom-3, cyk-4, dcr-1, ekl-4, gon-4, ced-9, sftb-1, hcp-6,
ctf-4, rsp-2, sex-1, F53H1.4, apc-1, acin-1, csn-6, smc-3, npp-8, hlh-2, mys-1, pole-1, set-24, pap-1, ssup-72, emb-5, swsn-6, mcm-4, scc-1, pen-2, C47E8.4, kle-2, snpc-4, ari-1.2, mbtr-1,
panl-3, gfl-1, tba-1, cks-1, pola-1, unc-59, E02D9.1, dnj-23, brc-1, skp-1, fzy-1, prp-19, F59E12.1, phf-15, ran-1, dscc-1, mrg-1, npp-18, hda-3, pold-2, mcm-3, syf-3, kbp-2, teg-4, citk-1,
rif-1.1, D1046.18, cfp-1, jhdm-1, hsr-9, dsh-2, ztf-8, citk-2, cec-5, cdk-1, bmk-1, hasp-1, rad-51, efl-1, mcm-10, T04H1.5, rnh-2, ulp-2, adr-1, F54D5.5, cdk-4, F13A7.14, erh-2, aspm-1, T05H10.4,
lin-65, ubr-5, hel-1, top-1, nyn-2, set-25, tipn-1, lin-54, cdc-5L, eelo-1, ska-1, rtfo-1, F44E2.7, T07F10.3, brf-1, gei-6, knl-1, Y4C6B.1, grp-1, htz-1, pig-1, ccep-97, top-2, pcn-1, dpff-1,
pri-1, rfc-3, C02B10.4, tag-65, C41D11.9, K04G7.1, D2030.8, zen-4, rsp-6, swsn-4, capg-1, spdl-1, capg-2, snfc-5, chdp-1, C35E7.5, ndc-80, dpl-1, rsp-4, lin-37, rpa-2, tost-1, cyb-1, icp-1, smc-5,
mes-4, set-21, K05C4.7, rae-1, F36D3.1, swsn-2.2, set-2, ced-4, npp-10, F56F11.4, nrde-3, sna-2, lin-53, sas-6, B0205.1, fcd-2, rbr-2, attf-2, evl-18, F10E9.3, sdc-1, Y37E11AL.3, orc-2, mcm-7, him-1,
hrpf-2, hcf-1, asd-1, bud-31, lag-1, mis-12, leo-1, pcmd-1, pbrm-1, clsp-1, rad-54.L2, nrd-1, lex-1, let-49, act-2, ergo-1, bub-3, chaf-1, sam-4, gldr-2, plk-1, let-418, cdt-1, dpy-26, orc-4
